Disease: Bronchogenic Carcinoma
Species: Homo sapiens
Database: DisGeNET, all sources
UMLS: C0007121
Class: Neoplastic Process

Score below 0.1, mostly text-mined (47):
TP53, E2F1, EGFR, MDM2, ACTB, CDKN1A, CYP2D6, GSTM1, GSTP1, KRAS, SLC12A9, POTEF, NAT2, ALB, APC, AQP3, AQP5, BCL2, CEBPG, CISH, CTSK, EIF4G2, ERBB2, FANCD2, GPX1,
GSPT1, GSTM3, GSTT1, HRAS, IL6, LOX, PLAGL2, POMC, PSMD2, SOD1, TGFB1, TP73, VCP, XRCC1, CFDP1, AATF, HPGDS, GEMIN4, CHPT1, DHDDS, ARHGAP24, PSORS1C2
